Gene set: Mood disorders
Species: Homo sapiens
Database: Enrichr library PheWeb 2019
Set type: genes mapped to variants associated with a trait
Resource: http://pheweb.sph.umich.edu/

Genes (24):
- ADGRD1 (adhesion G protein-coupled receptor D1)
- ARL5B (ARF like GTPase 5B)
- BEST3 (bestrophin 3)
- COL19A1 (collagen type XIX alpha 1 chain)
- DLGAP2 (DLG associated protein 2)
- FAM156A (family with sequence similarity 156 member A)
- HEATR5A (HEAT repeat containing 5A)
- HSD17B3 (hydroxysteroid 17-beta dehydrogenase 3)
- IVNS1ABP (influenza virus NS1A binding protein)
- MALRD1 (MAM and LDL receptor class A domain containing 1)
- MKI67 (marker of proliferation Ki-67)
- NCAM2 (neural cell adhesion molecule 2)
- NEURL1 (neuralized E3 ubiquitin protein ligase 1)
- OTX2 (orthodenticle homeobox 2)
- PLEK2 (pleckstrin 2)
- PRDM11 (PR/SET domain 11)
- PROM2 (prominin 2)
- RGL1 (ral guanine nucleotide dissociation stimulator like 1)
- RP11-176H8.1
- SLC23A2 (solute carrier family 23 member 2)
- SLC35C1 (solute carrier family 35 member C1)
- TP53I11 (tumor protein p53 inducible protein 11)
- WFS1 (wolframin ER transmembrane glycoprotein)
- ZFP64 (ZFP64 zinc finger protein)
